Organism: Rattus norvegicus
Source: Rat Genome Database Pathway Ontology annotations
Evidence codes: IDA direct assay; TAS traceable author statement

Genes annotated directly (4):
- Rpe (ribulose-5-phosphate-3-epimerase): TAS PMID:12721358
- Taldo1 (transaldolase 1): IDA PMID:8477719; TAS PMID:12721358
- Rpia (ribose 5-phosphate isomerase A): TAS PMID:12721358
- Tkt (transketolase): IDA PMID:16116031; TAS PMID:12721358; TAS PMID:9924800

Pathway: pentose phosphate pathway - non-oxidative phase
The non-oxidative (circular) phase of the pentose phosphate pathway involves conversion of ribulose-5-phosphate to ribose-5-phosphate, important in the synthesis of nucleotides and nucleic acids, or of 3 or 6 carbon sugars.
Identifier: PW:0000574
Parent terms: part of pentose phosphate pathway
